Organism: Homo sapiens
Source: ChEA3 tissue library, heart
Content: genes co-expressed with the factor in samples of this tissue

Co-expressed genes (300):
DYNC1I2P1, RPL12P42, RP11-778J16.2, SETP4, RP11-134K13.2, HNRNPA1P55, TACSTD2, AC083873.4, RP11-157L3.11, RP11-206F17.2, AC007790.4, MUC15, RP11-36C20.1, RP11-203F10.6, SERBP1P1, RPL17P43, RP11-558O12.1, RPL26P19, RPL21P120, RPL9P7, RPL7P44, MC2R, RP1-169K13.3, AC020983.5, AC073109.2,
RP4-775C13.1, GS1-44D20.1, RPS27AP1, ST13P19, RPS23P8, MTND4P23, RPL12P2, SUMO2P1, RPS26P47, RP11-106E7.1, BCAP31P1, MOBP, CYLC2, HNRNPA1P10, RP11-111F16.2, RP11-447H19.3, SNRPEP6, HNRNPA3P10, AC083862.6, IL6STP1, HHIP, FAM169BP, FAM124B, RPL17P33, PRB1,
MTCO2P15, THSD7A, HNRNPA1P63, TNRC18P1, NPM1P48, RP11-92K2.2, THAP12P3, TNFSF18, GOLGA6L2, RPL21P28, RP11-84H6.1, ZNF962P, RP11-778D9.4, RPL29P11, BMX, MTND1P36, CYCSP45, RP11-460N11.2, CACYBPP2, LL0XNC01-39B3.1, RPSAP55, MTND2P26, ZNF355P, RP5-1053E7.3, FOSL1P1,
RP11-777J24.1, RP11-340I6.6, AC108868.3, APOOP5, GS1-257G1.1, MTND5P25, MTCYBP3, CXADRP2, VDAC1P11, OR52B6, FREM3, RP11-548K12.1, NHP2P2, AC002310.17, RPL7P18, RPL17P44, HNRNPA1P50, ARB2BP, RP11-183G22.1, WDR82P1, RPS3AP5, RP11-701I24.1, RPSAP45, SETP22, YBX1P4,
RPL9P32, HNRNPA1P42, VPS35P1, MTATP6P15, MTCYBP32, RP11-426K3.1, RP1-232L22__B.1, RPL15P20, R3HDM2P1, CTD-2192J16.15, HNRNPA1P25, RP11-751L19.1, RP13-210D15.8, POTEJ, BLZF2P, STYK1, BNIP3P4, GAPDHP59, RPEP1, HNRNPA3P11, RP11-512F24.1, SPATA2P1, RPL5P9, OR4A7P, ST13P18,
NPM1P5, RP11-342F17.1, RPL5P3, CFAP126, TMCC3, RP11-170N16.2, RP11-1109M24.14, RP11-90H3.1, RP11-775J23.2, HSPD1P10, SCOCP1, PPIAP11, EEF1A1P25, DPRXP1, AP000281.1, RP11-367G18.2, PRAMEF1, ERVFRD-3, HMGB1P44, RP11-1134I14.2, RP11-305B6.1, RP4-814D15.2, EIF4EP2, ESX1, OLA1P1,
ZBTB8OSP1, AC015688.3, HSPA8P16, RP11-445J14.1, RPS3AP6, RP11-136F16.2, RP11-85G20.1, RP11-38C17.1, RP11-280O24.3, LRRC70, RPL3P10, KCTD9P5, RP11-700P18.1, RPS3AP40, AC016894.1, DRC5, RP11-432F4.2, L34079.2, ZNF705G, HMGB3P10, POM121L14P, OR4A1P, AC104297.1, GABRA1, GLCE,
PRB4, PSMC1P2, NXPE4, RP11-173A8.2, CBX3P1, FAM180B, MTCO1P24, RP11-3D23.1, RP11-767L7.2, ADGRG4, CHTF8P1, RP11-19G24.1, HAUS6P3, RPL12P44, METTL15P3, DDX18P5, RP11-18M17.1, TAS2R9, TMX2-CTNND1, HSPA8P19, TNP2, OPRPN, AC092610.12, AC078899.1, HNRNPA1P67,
MAPRE1P1, RP11-57B24.1, RPEL1, RP4-591B8.2, ATP1B3P1, RP11-631M21.7, TRPM1, EDN1, NOL8P1, RPL3P9, ESM1, RP11-734J24.1, PLA2G7, C1GALT1P2, RBMY2FP, MTND4P16, RP11-140L24.4, HTR5BP, TAS2R10, RPL23AP95, RP11-819M15.1, MTND6P2, MTND5P14, RP11-411G7.2, TAF9BP1,
PLEKHG7, CTC-451P13.1, RP11-409C19.2, RP11-548K12.10, RPS3AP4, AC009487.6, RP11-54I5.1, GAPDHP73, L3MBTL3, UPF3AP1, RP11-307L3.2, PPIAP6, RP11-262M14.2, YWHAZP5, RPL7AP6, RDX, H4C12, RP11-241J12.3, SEPTIN14P12, RP5-933K21.2, AC017078.1, RP11-529G21.3, FNTAP2, RP5-882O7.4, EIF5P1,
CD9, MTCO1P40, AC005480.1, AC026369.1, RP11-451F14.1, EIF4BP8, CAP1P2, EXOSC3P1, RP11-384B12.2, TAS2R20, EEF1A1P22, ADAM1A, RP11-478C1.8, ADGRL4, OR2BH1P, MMP10, HSPD1P16, AC010733.5, RP11-318A15.7, RPL23AP35, ANKRD55, RP11-420O16.2, FTH1P3, RP11-534L20.4, AC003080.4,
RP11-754I20.3, RP11-114F3.2, SPMIP3, EEF1GP2, HSP90B2P, EEF1A1P19, HNRNPA1P36, RAC1P2, AC125238.2, RPS17P13, RPL29P22, YWHAEP5, KCNMB3P1, RPS17P1, KRT8P18, AC009961.2, SSX5, CDC42P6, RPL19P14, RBMX2P1, NR5A2, ATP5MGL, GOLGA6L22, CTA-85E5.6, APLN

Transcription factor: HOXB13 (homeobox B13)
